Tmem206
Mus musculus, miEAA, miRTarBase mature

microRNAs (17):
mmu-miR-122-5p, mmu-miR-1264-3p, mmu-miR-139-5p, mmu-miR-194-5p, mmu-miR-24-3p, mmu-miR-3106-5p, mmu-miR-3475-3p, mmu-miR-369-3p, mmu-miR-374b-5p, mmu-miR-3961, mmu-miR-466b-3p, mmu-miR-466c-3p, mmu-miR-466l-3p, mmu-miR-466p-3p, mmu-miR-5114, mmu-miR-5133, mmu-miR-546
